Organism: Homo sapiens
Source: Enrichr library GTEx Tissues V8 2023
Set type: genes expressed above or below average in a tissue or tissue sample
Resource: https://gtexportal.org/home/

Up-regulated or higher (100):
- ACAP3 (ArfGAP with coiled-coil, ankyrin repeat and PH domains 3)
- ADAM11 (ADAM metallopeptidase domain 11)
- AKAIN1 (A-kinase anchor inhibitor 1)
- ARHGEF33 (Rho guanine nucleotide exchange factor 33)
- BARHL1 (BarH like homeobox 1)
- BARHL2 (BarH like homeobox 2)
- BRICD5 (BRICHOS domain containing 5)
- BSPH1 (binder of sperm protein homolog 1)
- CA8 (carbonic anhydrase 8 (inactive))
- CACNA1A (calcium voltage-gated channel subunit alpha1 A)
- CACNA1G (calcium voltage-gated channel subunit alpha1 G)
- CAMKK2 (calcium/calmodulin dependent protein kinase kinase 2)
- CARMIL3 (capping protein regulator and myosin 1 linker 3)
- CBLN1 (cerebellin 1 precursor)
- CBLN3 (cerebellin 3 precursor)
- CCDC175 (coiled-coil domain containing 175)
- CDH15 (cadherin 15)
- CDH22 (cadherin 22)
- CELSR3 (cadherin EGF LAG seven-pass G-type receptor 3)
- CKMT1B (creatine kinase, mitochondrial 1B)
- CNPY1 (canopy FGF signaling regulator 1)
- DAO (D-amino acid oxidase)
- DISP2 (dispatched RND transporter family member 2)
- EN2 (engrailed homeobox 2)
- FAM131C (family with sequence similarity 131 member C)
- FAT2 (FAT atypical cadherin 2)
- FGF17 (fibroblast growth factor 17)
- FGF3 (fibroblast growth factor 3)
- GABRD (gamma-aminobutyric acid type A receptor subunit delta)
- GALNT9 (polypeptide N-acetylgalactosaminyltransferase 9)
- GNG13 (G protein subunit gamma 13)
- GRID2 (glutamate ionotropic receptor delta type subunit 2)
- GRID2IP (Grid2 interacting protein)
- GRIN2C (glutamate ionotropic receptor NMDA type subunit 2C)
- GRM1 (glutamate metabotropic receptor 1)
- GRM4 (glutamate metabotropic receptor 4)
- IGLON5 (IgLON family member 5)
- KCNAB3 (potassium voltage-gated channel subfamily A regulatory beta subunit 3)
- KCNC1 (potassium voltage-gated channel subfamily C member 1)
- KCNK9 (potassium two pore domain channel subfamily K member 9)
- LCN8 (lipocalin 8)
- LDLRAP1 (low density lipoprotein receptor adaptor protein 1)
- LHX1 (LIM homeobox 1)
- MAMDC4 (MAM domain containing 4)
- MAST1 (microtubule associated serine/threonine kinase 1)
- MCF2L (MCF.2 cell line derived transforming sequence like)
- MDGA1 (MAM domain containing glycosylphosphatidylinositol anchor 1)
- MEGF11 (multiple EGF like domains 11)
- MMP24 (matrix metallopeptidase 24)
- MTCL1 (microtubule crosslinking factor 1)
- MTCL2 (microtubule crosslinking factor 2)
- MYT1 (myelin transcription factor 1)
- NKX6-3 (NK6 homeobox 3)
- NPFFR1 (neuropeptide FF receptor 1)
- NPTX1 (neuronal pentraxin 1)
- NRXN2 (neurexin 2)
- OTX2 (orthodenticle homeobox 2)
- PAX6 (paired box 6)
- PKD1 (polycystin 1, transient receptor potential channel interacting)
- PLEKHD1 (pleckstrin homology and coiled-coil domain containing D1)
- PPFIA4 (PPFI scaffold protein A4)
- PPP1R17 (protein phosphatase 1 regulatory subunit 17)
- PRR35 (proline rich 35)
- PRSS51 (serine protease 51)
- PVALB (parvalbumin)
- RGS11 (regulator of G protein signaling 11)
- RNF112 (ring finger protein 112)
- SBK1 (SH3 domain binding kinase 1)
- SHF (Src homology 2 domain containing F)
- SHISA8 (shisa family member 8)
- SKOR1 (SKI family transcriptional corepressor 1)
- SLC1A6 (solute carrier family 1 member 6)
- SLC22A31 (solute carrier family 22 member 31)
- SLC35F4 (solute carrier family 35 member F4)
- SRGAP2 (SLIT-ROBO Rho GTPase activating protein 2)
- SRRM3 (serine/arginine repetitive matrix 3)
- SRRM4 (serine/arginine repetitive matrix 4)
- ST8SIA5 (ST8 alpha-N-acetyl-neuraminide alpha-2,8-sialyltransferase 5)
- STRC (stereocilin)
- TFAP2E (transcription factor AP-2 epsilon)
- TLE2 (TLE family member 2, transcriptional corepressor)
- TLX3 (T cell leukemia homeobox 3)
- TMC2 (transmembrane channel like 2)
- TMEM132E (transmembrane protein 132E)
- TMEM145 (transmembrane protein 145)
- TMEM178A (transmembrane protein 178A)
- TMEM266 (transmembrane protein 266)
- TNFRSF25 (TNF receptor superfamily member 25)
- TRIM67 (tripartite motif containing 67)
- TUBA8 (tubulin alpha 8)
- UNCX (UNC homeobox)
- VSX1 (visual system homeobox 1)
- WSCD2 (WSC domain sialate O sulfotransferase 2)
- XKR7 (XK related 7)
- ZFYVE28 (zinc finger FYVE-type containing 28)
- ZIC2 (Zic family zinc finger 2)
- ZIC3 (Zic family zinc finger 3)
- ZIC4 (Zic family zinc finger 4)
- ZIC5 (Zic family zinc finger 5)
- ZP2 (zona pellucida glycoprotein 2)

Gene set: Brain - Cerebellum Female 50-59
